S1107_Selleck
Homo sapiens, DSigDB

Evidence: kinase inhibitor profiling, Roche panel

Targets (9):
- PLK4 (polo like kinase 4): Ki 6.30957 nM
- SRC (SRC proto-oncogene, non-receptor tyrosine kinase): Ki 5.01187 nM
- ROS1 (ROS proto-oncogene 1, receptor tyrosine kinase): Ki 7.94328 nM
- RET (ret proto-oncogene): Ki 1.58489 nM
- CDK7 (cyclin dependent kinase 7): Ki 10.0 nM
- FGFR1 (fibroblast growth factor receptor 1): Ki 12.5893 nM
- ABL1 (ABL proto-oncogene 1, non-receptor tyrosine kinase): Ki 2.51189 nM
- FRK (fyn related Src family tyrosine kinase): Ki 1.25893 nM
- AURKA (aurora kinase A): Ki 7.94328 nM
